adult protocerebral bridge 1 glomerulus-fan-shaped body-round body type a neuron
Drosophila melanogaster, FlyBase phenotype annotations (phenotypic class, or the anatomical structure affected)

Adult protocerebral bridge 1 glomerulus-fan-shaped body-round body neuron that does not display a phase-shift between the protocerebral bridge and the fan-shaped body (the PB glomerulus 5 cell maps to the central FB column) (Hulse et al., 2021). These cells are found in PB glomeruli 1-8, but not 9 (Wolff et al., 2015; Hulse et al., 2021). They usually target the round body contralateral to the PB glomerulus they innervate, but the glomerulus 1 cells target all three regions in the same hemisphere, though this may be the opposite hemisphere to the cell body position (Wolff et al., 2015; Hulse et al., 2021).

Identifier: FBbt:00111424
Synonyms: PBG1-8.s-FBl3,4,5.s.b-ROB.b; PFR_a
Parent terms: is a adult protocerebral bridge 1 glomerulus-fan-shaped body-round body neuron

Genes whose perturbation gives this phenotype (1):
- PlexB (Plexin B): PlexB<KG00878> PMID:31564592
